MRSA - Methicillin resistant Staphylococcus aureus infection
Homo sapiens, Enrichr library DisGeNET

Set type: genes associated with a disease
Resource: https://www.disgenet.org

Genes (82):
AGR2, AGR3, ANLN, ASAP1, ASAP2, BAG1, CAT, CCL28, CDC42, CPAT1, DAP, DHFR, DOCK3, EDNRB, ELAVL2, ELK3, EPHB1, EPRS1, FAR1, FCGR3A, FN1, FUT2, HCCS, HOXD13, HSPA14,
HSPD1, IARS1, IARS2, IL17A, IL17B, IL17D, IL1B, IL20, IL22, MAVS, MAX, MBL2, ME1, MED1, MKS1, MRPS30, MRTFA, MSRA, MTPAP, NCSTN, NDUFAB1, NUCB1, PAEP, PAPOLA, PDAP1,
PEBP1, PER2, PKD1, PMEL, POMC, PPBP, RARB, REG3A, RICTOR, RTN3, SAFB, SEA, SFTPA1, SLC17A5, SLC6A2, SLC9A6, SMN1, SMN2, SPINT1, SPRR2A, ST14, ST8SIA4, STAR, STIL, SULT1A1,
SUMF2, TKTL1, TST, TST1, TUSC2, VWF, ZDHHC16
